Organism: Homo sapiens
Source: Probes & Drugs

Targets (5):
- JAK2 (Janus kinase 2): biochemical pActivity 8.55; cellular pActivity 7.8
- BTK (Bruton tyrosine kinase): biochemical pActivity 6.44
- TYK2 (tyrosine kinase 2): biochemical pActivity 7.5
- JAK1 (Janus kinase 1): biochemical pActivity 7.54
- JAK3 (Janus kinase 3): biochemical pActivity 7.18

Compound: PD084473
